Gene set: TNF-alpha effects on cytokine activity, cell motility, and apoptosis
Species: Homo sapiens
Database: Enrichr library BioPlanet 2019
Set type: genes taking part in a curated pathway
Resource: https://tripod.nih.gov/bioplanet/

Genes (135):
IL6, IL1A, CFLAR, PMAIP1, LCP2, TAF9, RIPK2, RND1, CCDC3, CRABP2, TNFAIP2, PPARA, ABCG1, ITGA5, UBD, ITPR1, CSF2RB, SPHK1, NFKB2, HAS1, PDGFB, DEFB4A, PDZD2, CD40, EPHA1,
TRAF1, NME2, ERBB3, IFNAR2, CSF3, CD44, HBEGF, TNFAIP8, NRIP1, CCL5, MMP9, FOXF1, SMAD3, BCL2A1, CD40LG, DEFB103B, NFKBIE, IFIT5, FGF3, CX3CL1, TNFAIP3, IL2, SYNGR3, CCL2, INHBA,
TAPBPL, FNBP1, PTPN2, CXCL8, BIRC3, VCAM1, TFPI2, NOTCH4, TNFSF10, IGFBP2, NTF4, NT3, NFKBIA, DDR1, ANGPT1, LTB, SLPI, SELE, CCR1, CXCL3, CD58, IL1RN, TNFSF8, RYK, CD69,
KLF7, ABCA7, TNF, CD83, IL7, ACKR3, IL2RA, PLPP1, RELB, MADCAM1, SOD2, IFNB1, CSF1, SAMD4A, IL7R, CSF2, CD70, MAPK8, IFNGR2, TRAF4, APOA1, CXCL1, CXCL12, DBT, IL1R2,
ETS1, CXCL2, CCL11, LFNG, CMKLR1, CD14, GMFB, NRG1, SELP, RAPGEF5, GPX1, HGF, IRF1, ATP5PF, ICAM1, CXCR2, SHH, OPTN, JAG1, CCN4, CRHR1, CCL4, IL12B, TNFRSF10B, CXCL11,
FLT4, FOLH1, TGFB2, IL1B, NOTCH1, EFNA1, FLI1, IL18R1, CXCL10, MT3
